pentose transmembrane transporter activity
Saccharomyces cerevisiae S288C, Gene Ontology annotations

Enables the transfer of a pentose sugar from one side of a membrane to the other. Pentose is a monosaccharide with 5 carbon atoms.

Identifier: GO:0015146
Parent terms: is a monosaccharide transmembrane transporter activity
Aspect: molecular function
Evidence codes: IMP mutant phenotype

Genes annotated directly (4):
- HXT1 (hexose transporter HXT1): enables, IMP PMID:17180689
- HXT2 (hexose transporter HXT2): enables, IMP PMID:17180689
- HXT4 (hexose transporter HXT4): enables, IMP PMID:17180689
- HXT7 (hexose transporter HXT7): enables, IMP PMID:17180689
